# NADH metabolic process

Organism: Homo sapiens
Source: Harmonizome dataset GO Biological Process Annotations 2023
Set type: biological process
Association: gene-biological process associations from curated gene annotations
Measurement: association by literature curation

The chemical reactions and pathways involving reduced nicotinamide adenine dinucleotide (NADH), a coenzyme present in most living cells and derived from the B vitamin nicotinic acid. (Gene Ontology, GO_0006734)

Genes (8):
MDH1, ME1, NUDT17, MDH1B, NUDT13, VCP, NUDT12, KRT17

Link: http://amigo.geneontology.org/amigo/term/GO_0006734
